# Odontochondrodysplasia ORPHA:166272

Organism: Homo sapiens
Source: Enrichr library Orphanet Augmented 2021
Set type: genes associated with a disease
Resource: http://www.orphadata.org/

Genes (101):
- MED13 (mediator complex subunit 13)
- ARFGEF1 (ARF guanine nucleotide exchange factor 1)
- PHIP (PHIP subunit of CUL4-Ring ligase complex)
- USP47 (ubiquitin specific peptidase 47)
- ZNF638 (zinc finger protein 638)
- BRWD1 (bromodomain and WD repeat domain containing 1)
- RUFY2 (RUN and FYVE domain containing 2)
- CEP162 (centrosomal protein 162)
- TOGARAM1 (TOG array regulator of axonemal microtubules 1)
- BRD10 (bromodomain containing 10)
- BPTF (bromodomain PHD finger transcription factor)
- SENP6 (SUMO specific peptidase 6)
- USP8 (ubiquitin specific peptidase 8)
- FRYL (FRY like transcription coactivator)
- MAP4K5 (mitogen-activated protein kinase kinase kinase kinase 5)
- ZNF451 (zinc finger protein 451)
- SBNO1 (strawberry notch homolog 1)
- POLK (DNA polymerase kappa)
- CEP290 (centrosomal protein 290)
- NEDD4 (NEDD4 E3 ubiquitin protein ligase)
- EEA1 (early endosome antigen 1)
- PHC3 (polyhomeotic homolog 3)
- TAOK1 (TAO kinase 1)
- KRIT1 (KRIT1 ankyrin repeat containing)
- HELZ (helicase with zinc finger)
- ZNF644 (zinc finger protein 644)
- UBR1 (ubiquitin protein ligase E3 component n-recognin 1)
- FER (FER tyrosine kinase)
- VPS13A (vacuolar protein sorting 13 homolog A)
- BLTP1 (bridge-like lipid transfer protein family member 1)
- VPS13B (vacuolar protein sorting 13 homolog B)
- KTN1 (kinectin 1)
- IBTK (inhibitor of Bruton tyrosine kinase)
- ATRX (ATRX chromatin remodeler)
- ZNF292 (zinc finger protein 292)
- RSF1 (remodeling and spacing factor 1)
- ROCK2 (Rho associated coiled-coil containing protein kinase 2)
- HOOK3 (hook microtubule tethering protein 3)
- SMC5 (structural maintenance of chromosomes 5)
- CCDC186 (coiled-coil domain containing 186)
- NEMF (nuclear export mediator factor)
- TBC1D8B (TBC1 domain family member 8B)
- ZC3H14 (zinc finger CCCH-type containing 14)
- GOLGA4 (golgin A4)
- VPS13C (vacuolar protein sorting 13 homolog C)
- RO60 (Ro60, Y RNA binding protein)
- BIRC6 (baculoviral IAP repeat containing 6)
- GCC2 (GRIP and coiled-coil domain containing 2)
- CLIP1 (CAP-Gly domain containing linker protein 1)
- CHD9 (chromodomain helicase DNA binding protein 9)
- ERCC6L2 (ERCC excision repair 6 like 2)
- CUL5 (cullin 5)
- PHF3 (PHD finger protein 3)
- AKAP9 (A-kinase anchoring protein 9)
- REV3L (REV3 like, DNA directed polymerase zeta catalytic subunit)
- ASH1L (ASH1 like histone lysine methyltransferase)
- SECISBP2L (SECIS binding protein 2 like)
- RALGAPA1 (Ral GTPase activating protein catalytic subunit alpha 1)
- ZNF148 (zinc finger protein 148)
- PPP1R12A (protein phosphatase 1 regulatory subunit 12A)
- NEK1 (NIMA related kinase 1)
- PCM1 (pericentriolar material 1)
- TRPM7 (transient receptor potential cation channel subfamily M member 7)
- HECTD1 (HECT domain E3 ubiquitin protein ligase 1)
- MAN1A2 (mannosidase alpha class 1A member 2)
- MKLN1 (muskelin 1)
- BTBD7 (BTB domain containing 7)
- MIGA1 (mitoguardin 1)
- DENND4C (DENN domain containing 4C)
- NHLRC2 (NHL repeat containing 2)
- SKIC3 (SKI3 subunit of superkiller complex)
- CLOCK (clock circadian regulator)
- ANKRD12 (ankyrin repeat domain 12)
- MYO9A (myosin IXA)
- ZBED6 (zinc finger BED-type containing 6)
- NIPBL (NIPBL cohesin loading factor)
- XRN1 (5'-3' exoribonuclease 1)
- CPLANE1 (ciliogenesis and planar polarity effector complex subunit 1)
- PHF20L1 (PHD finger protein 20 like 1)
- CEP350 (centrosomal protein 350)
- GOLGB1 (golgin B1)
- ARID4B (AT-rich interaction domain 4B)
- SETX (senataxin)
- TRIP11 (thyroid hormone receptor interactor 11)
- ANKRD26 (ankyrin repeat domain 26)
- STAM2 (signal transducing adaptor molecule 2)
- STRN3 (striatin 3)
- USP34 (ubiquitin specific peptidase 34)
- RANBP2 (RAN binding protein 2)
- BDP1 (BDP1 general transcription factor IIIB subunit)
- ERBIN (erbb2 interacting protein)
- DMXL1 (Dmx like 1)
- SCAF11 (SR-related CTD associated factor 11)
- SLMAP (sarcolemma associated protein)
- MON2 (MON2 regulator of endosome-to-Golgi trafficking)
- SNX13 (sorting nexin 13)
- SHPRH (SNF2 histone linker PHD RING helicase)
- TBC1D32 (TBC1 domain family member 32)
- TMF1 (TATA element modulatory factor 1)
- ZNF280D (zinc finger protein 280D)
- ROCK1 (Rho associated coiled-coil containing protein kinase 1)
